# endomembrane system

Organism: Candida parapsilosis CDC317
Source: Gene Ontology annotations
Aspect: cellular component
Evidence codes: IEA electronic annotation

A collection of membranous structures involved in transport within the cell. The main components of the endomembrane system are endoplasmic reticulum, Golgi bodies, vesicles, cell membrane and nuclear envelope. Members of the endomembrane system pass materials through each other or though the use of vesicles.

Genes annotated directly: located in, IEA (5):
PMT4, PMT2, CDC42, YKT6, PMT1

Further genes annotated to more specific terms (95):
- AKR1 (palmitoyltransferase)
- ALG7 (UDP-N-acetylglucosamine--dolichyl-phosphate N-acetylglucosaminephosphotransferase)
- ANP1 (Anp1p)
- APE2 (metallo-aminopeptidase)
- APL4 (Apl4p)
- ARE2 (sterol acyltransferase)
- CHC1 (clathrin heavy chain)
- CHO1 (CDP-diacylglycerol-serine O-phosphatidyltransferase)
- CHO2 (phosphatidylethanolamine N-methyltransferase)
- CPAR2_101980 (uncharacterized protein)
- CPAR2_102440 (uncharacterized protein)
- CPAR2_102720 (uncharacterized protein)
- CPAR2_106490 (uncharacterized protein)
- CPAR2_107070 (nucleoporin)
- CPAR2_202410 (uncharacterized protein)
- CPAR2_203120 (uncharacterized protein)
- CPAR2_203630 (uncharacterized protein)
- CPAR2_208520 (uncharacterized protein)
- CPAR2_212080 (Zn(2+) transporter)
- CPAR2_212100 (Zn(2+) transporter)
- CPAR2_212950 (uncharacterized protein)
- CPAR2_212980 (diacylglycerol kinase)
- CPAR2_302670 (karyopherin alpha)
- CPAR2_304300 (nucleoporin)
- CPAR2_400220 (beclin 1)
- CPAR2_400430 (clathrin light chain)
- CPAR2_400550 (clathrin light chain)
- CPAR2_401590 (uncharacterized protein)
- CPAR2_401910 (apyrase)
- CPAR2_401980 (calnexin)
- CPAR2_402130 (uncharacterized protein)
- CPAR2_402850 (uncharacterized protein)
- CPAR2_403020 (Zn(2+) transporter)
- CPAR2_403240 (mannose-ethanolamine phosphotransferase)
- CPAR2_403590 (glycosyltransferase family 15 protein)
- CPAR2_403790 (FG-nucleoporin)
- CPAR2_405340 (uncharacterized protein)
- CPAR2_406660 (uncharacterized protein)
- CPAR2_503660 (uncharacterized protein)
- CPAR2_503830 (uncharacterized protein)
- CPAR2_600670 (uncharacterized protein)
- CPAR2_602670 (uncharacterized protein)
- CPAR2_602790 (uncharacterized protein)
- CPAR2_702120 (uncharacterized protein)
- CPAR2_702150 (uncharacterized protein)
- CPAR2_702580 (uncharacterized protein)
- CPAR2_703120 (uncharacterized protein)
- CPAR2_800900 (palmitoyltransferase)
- CPAR2_802970 (phosphatidylinositol N-acetylglucosaminyltransferase)
- CPAR2_803070 (Arf family guanine nucleotide exchange factor)
- CPAR2_805310 (uncharacterized protein)
- CPAR2_805670 (protein retreival receptor)
- CPAR2_805730 (uncharacterized protein)
- CPAR2_805780 (uncharacterized protein)
- CPAR2_806600 (uncharacterized protein)
- CSH3 (Csh3p)
- CWH41 (Cwh41p)
- CWH43 (Cwh43p)
- DPM2 (Dpm2p)
- ERD1 (Erd1p)
- ERG11 (sterol 14-demethylase)
- ERG9 (bifunctional farnesyl-diphosphate farnesyltransferase/squalene synthase)
- ERO1 (ER oxidoreductin)
- FKS1
- FLC2 (flavin adenine dinucleotide transporter)
- GEA2 (Arf family guanine nucleotide exchange factor)
- HMG1 (hydroxymethylglutaryl-CoA reductase (NADPH))
- KAR2 (Hsp70 family ATPase)
- KEX2 (kexin)
- LKH1 (bifunctional aminopeptidase/epoxide hydrolase)
- LRO1 (phospholipid:diacylglycerol acyltransferase)
- MCD4 (mannose-ethanolamine phosphotransferase)
- MNN10 (alpha-1,6-mannosyltransferase)
- MNN11 (alpha-1,6-mannosyltransferase)
- MNN9 (mannosyltransferase complex subunit)
- OCH1 (Och1p)
- OLE1 (stearoyl-CoA 9-desaturase)
- OPT1 (oligopeptide transporter)
- ORM1 (sphingolipid homeostasis protein)
- PEP1 (type I sorting receptor)
- PEP12 (SNAP receptor)
- PMR1 (Ca(2+)/Mn(2+)-transporting P-type ATPase)
- RGD1 (Rgd1p)
- ROT1 (Rot1p)
- SAC1 (phosphatidylinositol-3-phosphatase)
- SEC34 (Golgi transport complex subunit)
- SEC61 (translocon subunit)
- SEC62 (Sec63 complex subunit)
- SLA1 (cytoskeletal protein-binding protein)
- SLY41 (Sly41p)
- SPF1 (ion-transporting P-type ATPase)
- SPT14 (phosphatidylinositol N-acetylglucosaminyltransferase)
- SSO2 (syntaxin)
- TEP1 (putative phosphatidylinositol-3,4,5-trisphosphate 3-phosphatase)
- VTI1 (v-SNARE protein)

Identifier: GO:0012505
Parent terms: is a cellular anatomical structure
Child terms with annotated genes: nuclear envelope (15); endosome (13); endoplasmic reticulum (50); Golgi apparatus (29); clathrin-coated pit (3); transport vesicle (5); nuclear outer membrane-endoplasmic reticulum membrane network (26)
